CHD6 human tf ARCHS4 coexpression
Homo sapiens, Enrichr library ARCHS4 TFs Coexp

Set type: genes whose expression correlates most with the named gene across public RNA-seq samples
Resource: http://amp.pharm.mssm.edu/archs4

Genes (299):
CD247, RP3-348I23.3, ARFGEF3, RPS10P3, TJP1, ARHGEF7, RPS12, MACF1, KANSL1, SPTAN1, RP11-295P9.13, TTC23, CISD1, ARHGAP32, RP3-375P9.2, EP400, FEM1B, MARK3, PXK, ASH1L, KALRN, RNF43, KHNYN, RPL36A-HNRNPH2, NAALADL2,
GLYATL2, RP11-165H4.2, MPRIP, GTPBP2, MAP4K2, RPL6P25, GREB1, RPL31P49, RPRD2, AP000769.1, VPS13D, APPBP2, AR, CREBBP, UHRF2, RP11-849H4.2, SRCAP, RPL7P23, SPTBN2, NR2C2, VPS13C, RERE, GTF2I, CHD2, SIM2,
NDUFS1, FBXO3, RP11-234N17.1, MSI2, GON7, LRRC58, CASZ1, LRRC37A4P, IGF1R, GHRL, SLC52A1, PLEKHM1, RBM22, TMBIM4, CIBAR1P2, IGSF9B, PIGBOS1, STK38, KAT6A, AFF1, RAI1, SYTL2, DNAJC14, MIA3, ZC3H12A,
SLC25A30, MAML3, KIAA1328, TRIO, OXT, PLEKHH1, ZNF704, PABIR3, PDP2, TMPRSS12, CYB5R4, SMG1P1, UHRF2P1, TRAPPC14, NFAT5, DDX6, LMBR1, PRPF8, RPL30P4, KLK2, RP11-551L14.4, NSD1, UBOX5, SEC16A, ANKRD17,
SPRYD3, LRBA, CEBPZOS, KIAA1217, TCF20, ATG2B, SON, MED13L, PRUNE2, IRAK1BP1, BICDL1, ZNF114, ZNF385B, KCTD19, FDXACB1, GCSHP3, MIGA2, DDX51, NXF1, MED13, GTF3C1, SYNE2, LPAR5, WNK2, BCAM,
SLC60A2P1, CCDC186, MATN2, POGZ, HS1BP3, ZNF608, UBR5, DNAH5, PURA, SPDEF, USP34, RP11-179H18.5, ACYP2, RP4-756H11.5, FLNB, DIDO1, TAOK1, SRRM2, MIDEAS, IGHVII-44-3, AC105052.1, CACNA1B, ACACA, BPTF, RP11-380G5.3,
DYNC1H1, DMXL1, VPS13A, ZNF609, HECTD4, CYTH1, HERC1, ZNF623, ZNF462, CTD-2061E19.1, RP11-159H22.1, FOXA1, GTPBP1, SMG1, CARS1, HEMK1, SPTBN1, PPP1R13L, AKAP9, ZC3H11D, PATJ, CDAN1, YLPM1, NOP2, MGA,
KDM3B, SPON2, EP300, PLCG1, LIAS, TNRC6A, VPS13B, WAC, SIPA1L3, ESPN, RALGAPB, HELZ, FASN, FBXO33, WASH5P, CYP3A43, RASL10B, SYNE1, SUPT6H, HNRNPA3P5, TDRD1, AB019441.29, GOLGB1, RP11-124L9.2, ARID1A,
HUWE1, CYB5R5, DOP1B, NCOA3, RPL13AP7, WDFY3, CDK12, MAVS, ZEB1, CHD3, DAPK2, LONP1, NRDE2, TRGV9, FTLP3, RPL23A, CHD8, GRHL2, ZNF620, PEAK1, UBR4, MARK2, STEAP2, TAF1, UTRN,
RPL3P10, ZMYND8, FAU, NCOA2, ARHGEF12, RPL23AP74, KMT2D, RP11-326E7.1, WNK1, BCL2L14, HECTD1, HTT, INIP, MTCL2, ARID1B, HTATSF1P1, DCAF16, RASA3, ACP3, BLTP1, KMT2A, ZBTB10, RALGAPA2, LTB, DIP2A,
PRR12, HMGB1P39, SPEN, DDX17, F2RL2, BIRC6, ZBED6, TLCD2, SZT2, MAGEA10, RP11-486A14.1, CLPP, CTC-539A10.7, TRRAP, PRRC2A, ARHGAP35, SETD5, GSE1, ITGA10, PCNX3, RP11-36C20.1, ZNF217, LARP1, RPL29P33, ZNF585B,
BRWD1, RP11-745A24.2, NKX3-1, RP11-621K7.1, AFDN, PTCH1, RP11-745O10.4, SFI1, HERC2, RBM12B, HAPSTR1, DNAJB13, ZNRD2, RP11-366I13.3, SUPT20H, CEP19, KMT2C, RPL5P29, PRRC2B, PCNT, BCOR, NUMA1, PHF3, INTS3
